Organism: Mus musculus
Source: DIANA-TarBase v9

Targets supported by HITS-CLIP (46):
Abca1, Abce1, Agl, Arid1a, Atp6v1b2, Bach2, Ccdc181, Cltc, Col15a1, Dag1, Elof1, Ermp1, Fbxw11, Fn1, Iigp1, Kalrn, Kcnd2, Klc4, Kmt2d, Med13, Met, Mob3b, Necap1, Nfkbia, Nob1,
Prox1, Psma6, Ptprf, Ranbp2, Sdha, Secisbp2l, Ski, Slc25a25, Tgfbr1, Tmem168, Tmem65, Tnfrsf21, Traf2, Trp53inp2, Ubr3, Ubr4, Usp45, Zbtb34, Zbtb44, Zcchc2, Zfp800

microRNA: mmu-miR-144-3p
